Organism: Rattus norvegicus
Source: Alliance of Genome Resources disease annotations
Evidence codes: IEA electronic annotation

Associated genes (1):
- Egf (epidermal growth factor): implicated via orthology, IEA based on EGF (Hsa)

Disease: renal hypomagnesemia 4
A hypomagnesemia characterized by isolated hypomagnesemia due to renal loss with normal serum calcium levels and urinary calcium excretion that has material basis in homozygous mutation in the EGF gene on chromosome 4q25.
Identifier: DOID:0060882
Synonyms: EGF-RELATED CONDITION; HOMG4; normocalciuric renal hypomagnesemia
Parent terms: is a primary hypomagnesemia; is a renal tubular transport disease
